Organism: Homo sapiens
Source: Harmonizome dataset TISSUES Text-mining Tissue Protein Expression Evidence Scores
Set type: tissue
Association: protein-tissue associations from automated text-mining of biomedical literature
Measurement: association by text-mining

Genes (226):
CD34, CALD1, ENO2, MLANA, FOXO4, CD68, KIT, SS18, ALK, F8, HBA1, HBA2, SYP, KRT7, PDGFRA, CREB3L2, B3GAT1, TP53, MB, ANO1, KRT5, MYOG, CD99, CALB2, EWSR1,
GFAP, NF1, SSX1, CLDN7, AFAP1L1, CHGA, CLDN1, MDM2, MITF, FUS, MYOD1, CDH1, PGR, MIB1, NKX2-1, DHRS12, NCAM1, TG, WT1, CLEC2A, KRT20, KRT8, SSX2B, TAT, KRT14,
LYZ, PDPN, S100A9, ESR1, CDK4, PCNA, SLC2A1, NUTM2A, TFE3, HRAS, CDH16, BCL2, AMACR, TLE1, FN1, VIM, CREB3L1, CDKN2A, RCBTB2, TYR, FSCN3, PAX8, FSCN2, PROX1, ERBB2,
FGF19, PTPRC, SPRYD7, SOX10, CALCA, COL1A1, JAZF1, EIF4A2, S100P, VIL1, NGFR, NTRK3, PDGFB, NUTM2B, FGF2, KRT19, KRAS, NRAS, VWF, NES, FSCN1, PMEL, MBP, S100A6, TGFB1,
CD163, NCOA2, USP6, CCND1, PTGER4, TPM4, AR, AFP, MFSD1, CD5, ACTA1, EML5, HAVCR1, LGALS3, FUT4, VPS36, HMGA2, NAA11, FLT4, DLEU1, BCKDHA, MKI67, LHFPL6, SMTN, NAPSA,
CHST14, MUM1, NF2, KITLG, EGFR, TP63, KRT18, ETV6, OSCAR, CLTC, SS18L1, BCL6, ALPP, YWHAE, CDH2, SSX4B, SSX4, TPM3, ALPG, ALPL, TAP1, RCC2, SMUG1, MYH11, KDR,
LYVE1, MET, IGF2, PPY, PHKA1, NPM3, SST, IDH1, MMP11, SEC31A, NUTM1, RB1, CTAG1A, MSRB3, KIF18A, MIEN1, USP15, PAX3, TSC1, DES, CTAG1B, VEGFA, H2AC20, H2AC18, H2AC19,
RGPD1, RANBP2, PDLIM7, CDX2, VGLL3, CLDN4, PLAG1, MFAP4, CD4, ACP3, WARS1, KIAA1549, MED12, PDGFRB, NDUFA12, PAX7, CCNB3, DDIT3, BCAM, PGM1, NUB1, ADGRV1, SFN, CTNNB1, CD79A,
DYRK2, IL6, TIE1, CDH3, PARP3, FLI1, GAST, SUZ12, MMP2, UPK3A, POU6F2, VCAN, GRAP, SERPINA1, SFMBT1, STX8, ICAM1, SDC1, AKT1, ALG11, IK, MAF, VEGFC, KIFBP, JUP,
IDH2

Gene set: spindle cell
A fusiform cell, such as those in the deeper layers of the cerebral cortex. (BRENDA Tissue and Enzyme Source Ontology, BTO_0003651)
